weak cry
Homo sapiens, Harmonizome dataset HPO Gene-Disease Associations

Link: http://compbio.charite.de/hpoweb/showterm?id=HP:0001612
Set type: phenotype
Association: gene-phenotype associations by mapping disease genes to disease phenotypes
Measurement: association by data aggregation

Genes (16):
- ACTA1 (actin alpha 1, skeletal muscle)
- CHAT (choline O-acetyltransferase)
- CHRNA1 (cholinergic receptor nicotinic alpha 1 subunit)
- CHRNB1 (cholinergic receptor nicotinic beta 1 subunit)
- CHRND (cholinergic receptor nicotinic delta subunit)
- CHRNE (cholinergic receptor nicotinic epsilon subunit)
- COLQ (collagen like tail subunit of asymmetric acetylcholinesterase)
- COQ9 (coenzyme Q9)
- CRYAB (crystallin alpha B)
- IGHMBP2 (immunoglobulin mu DNA binding protein 2)
- LAMA3 (laminin subunit alpha 3)
- MUSK (muscle associated receptor tyrosine kinase)
- NIPBL (NIPBL cohesin loading factor)
- RAPSN (receptor associated protein of the synapse)
- SELENON (selenoprotein N)
- TPM3 (tropomyosin 3)
